Gene set: abnormal sternebra morphology
Species: Mus musculus (genes given as human orthologs)
Database: Harmonizome dataset MPO Gene-Phenotype Associations
Description: any structural anomaly of one segments of the primordial sternum of the embryo; these segments fuse to form the body of the adult vertebrate sternum (Mammalian Phenotype Ontology, MP_0004322)
Link: http://www.informatics.jax.org/searches/Phat.cgi?id=MP:0004322
Set type: phenotype
Association: gene-phenotype associations from phenotyping studies of knockout mice
Measurement: association by various assays depending on phenotype

Genes (45):
- FGFR3 (fibroblast growth factor receptor 3)
- COL27A1 (collagen type XXVII alpha 1 chain)
- SSBP3 (single stranded DNA binding protein 3)
- FLNB (filamin B)
- ZEB1 (zinc finger E-box binding homeobox 1)
- HOXB7 (homeobox B7)
- IFT25 (intraflagellar transport 25)
- RPL38 (ribosomal protein L38)
- HOXA4 (homeobox A4)
- HOXB2 (homeobox B2)
- HOXA5 (homeobox A5)
- HOXC4 (homeobox C4)
- GLI3 (GLI family zinc finger 3)
- TSHZ1 (teashirt zinc finger homeobox 1)
- HOXB4 (homeobox B4)
- EFNB1 (ephrin B1)
- FGFR2 (fibroblast growth factor receptor 2)
- KMT2A (lysine methyltransferase 2A)
- BMPR1B (bone morphogenetic protein receptor type 1B)
- CCN2 (cellular communication network factor 2)
- CBX2 (chromobox 2)
- TASP1 (taspase 1)
- VANGL2 (VANGL planar cell polarity protein 2)
- DERL2 (derlin 2)
- SOX9 (SRY-box transcription factor 9)
- PAX1 (paired box 1)
- FOXC1 (forkhead box C1)
- HOXA10 (homeobox A10)
- CHUK (component of inhibitor of nuclear factor kappa B kinase complex)
- FRAS1 (Fraser extracellular matrix complex subunit 1)
- SOX11 (SRY-box transcription factor 11)
- BMP5 (bone morphogenetic protein 5)
- IFT27 (intraflagellar transport 27)
- CACNA1S (calcium voltage-gated channel subunit alpha1 S)
- HOXB9 (homeobox B9)
- DLL3 (delta like canonical Notch ligand 3)
- ZBTB16 (zinc finger and BTB domain containing 16)
- HOXC8 (homeobox C8)
- MYOG (myogenin)
- EN1 (engrailed homeobox 1)
- SULF2 (sulfatase 2)
- HOXB8 (homeobox B8)
- SULF1 (sulfatase 1)
- RPS7 (ribosomal protein S7)
- KAT2A (lysine acetyltransferase 2A)
